cell cycle progression in G1 phase: abnormal
Candida albicans SC5314, Candida Genome Database phenotype annotations

Progression of cells through the G1 or first gap phase of the mitotic cell cycle, the interval between the completion of mitosis and the beginning of DNA synthesis.

Genes whose perturbation gives this phenotype (2):
- NUO2 (Nuo2p): null, homozygous diploid, classical genetics, Fewer cells in G0/G1 than wild type PMID:38592962
- QCE1: null, homozygous diploid, classical genetics, More cells in G0/G1 than wild type PMID:38592962
